# ZNF732 (zinc finger protein 732)

Organism: Homo sapiens
Source: ChEA3 tissue library, prostate
Content: genes co-expressed with the factor in samples of this tissue

Co-expressed genes (300):
HMGB3P3, SEPHS2P1, CTD-2195M15.1, RP1-130G2.1, RP11-798K23.5, CTD-2015H6.2, RPL7P18, PLAC8L1, DDTP1, RP11-466G12.2, MTCO3P9, SLC6A7, BTN1A1, AC007679.4, RP11-669B18.1, TEX44, ZNF602P, SLC34A1, RP11-72M10.4, LARP1P1, AC132008.1, RP11-478C6.6, C3orf22, RPL17P17, ROPN1,
RPL12P21, CFAP100, RP11-281O15.7, GUSBP6, SHISAL2B, RP11-83A24.1, CTB-2L9.1, RPS20P4, FOSL1P1, IL38, HESX1, TIMD4, IL17B, LTO1P1, RP3-520B18.1, OR7E59P, RP11-501M7.1, TIFAB, SPZ1, MSGN1, RP11-432B6.1, RP11-651P23.2, RP4-633H17.2, RP4-771M4.2, TRIM61,
AC007969.4, RP3-522D1.2, AQP12A, RP11-395C3.1, RP4-801G22.3, AC092578.1, MTND3P16, RPS17P1, TMED10P2, MTND4LP17, AL121657.4, AC016561.1, LIN28AP1, RP3-336K20__B.2, RP11-690C23.3, MCFD2P1, RP11-756P10.1, RP4-682E18.1, CTD-2593A12.3, CYCSP12, RP11-270B14.1, RP11-122G18.9, RP11-447H19.4, RP11-65E22.2, AQP12B,
Z95704.3, C1orf185, RP11-373N24.2, MAS1L, BCL2L12P1, H1-8, HUS1B, RP11-529F4.1, RP11-435F17.3, AC092159.1, DAP3P2, RPL3P13, RP11-136I13.1, AC096649.1, ACOT12, CTXN3, ELOCP21, RP11-480D4.4, DPPA2P3, UBTFL8, UBL5P3, AC092933.3, MRPL50P1, FAM170A, NPY5R,
ASS1P7, RPL29P11, CTD-2301A4.1, MRPL57P3, PRSS46P, PABPC1P7, AC069213.4, RP11-517B11.6, RP11-731C17.1, AC005041.11, RP11-98D18.7, RP11-369K17.2, CTC-447K7.1, VN1R13P, POU4F3, RP11-478C6.1, GTF3AP1, RP11-451H23.1, RP11-440D17.5, RP5-966M1.5, RP11-416H1.1, A4GNT, EIF3KP1, FGF18, RPL6P9,
RP11-492I2.1, RP5-837O21.2, CTD-2522B17.8, RP11-72K17.1, SEPHS1P6, RPL7P17, GNAT1, RP5-966M1.7, RPS3AP25, DUX4L9, AC009237.2, CTC-563A5.4, RP11-123J14.4, BRD9P2, RPL23AP40, MARK3P3, SMIM23, OR7E122P, RP11-57B24.1, RP11-457M11.6, CDHR2, RPSAP39, OR13Z3P, RP11-550I24.3, RP11-449H3.2,
RP11-648M2.1, GTF2F2P1, RPL21P42, RP11-708J19.3, HSPA8P19, CTD-2235C13.1, MTCO2P21, CTD-3214H19.12, ALMS1P1, C5orf52, COX6B1P5, RP11-420L9.2, HSD3BP3, SNAI1P1, RP11-332L8.1, ZDHHC19, TMEM89, RP11-206P5.2, KRT18P63, RXFP3, TVP23BP1, AOX3P, HTR1F, RP11-446H18.1, CPA3,
HMGB3P22, HSPE1P23, PRSS45P, COX20P2, RPS14P8, RP11-546B8.3, RP11-10L12.1, RP11-764I5.1, SLC31A1P1, HNRNPA1P61, RP11-530A18.1, AC015977.5, RP11-447L10.1, ALG1L6P, SLC4A9, RP11-588L15.1, LTC4S, TMPRSS11CP, MGARP, TRIML1, OR14L1, ACTG1P1, SLC25A31, AC010468.1, AC011242.5,
DDX11L10, HELT, AC007919.19, RPS26P21, RP11-390G14.1, RP11-201K10.3, GAPDHP47, ZNF474, HMGA1P2, RP11-548K12.1, NKAPL, CTD-2275D10.2, RP11-461G12.2, ALLC, BCL9P1, SOX30, RP11-157J24.1, TTC23L, RP11-10K17.3, RP11-333E13.2, SETP11, AF196972.3, SPINK8, MYL12BP2, ALG1L7P,
GMPSP1, TMPRSS11GP, LRRC14B, GPX5, ZNF311, SLC17A3, KCNMB2, GABRG1, PRDX2P3, AC110299.5, TIGD4, RPLP1P6, SETP17, KRT18P15, ZNF366, TMPRSS7, RP11-780M14.1, PRLH, AC009014.3, RP11-379K17.9, MTATP6P13, RP11-567M21.3, SOWAHA, DAZL, GAPDHP59,
ZNF603P, WBP11P1, RP11-26H16.4, GCNT2P1, AC016700.6, RP11-447H19.3, CCDC185, OFCC1, CTC-428G20.1, VN1R20P, ADAD1, TXNRD3, AC009237.11, AC020550.7, TEKT4, ERICH6, AC011742.3, ZKSCAN8P1, PDHA1P1, AC016894.1, AOX2P, XBP1P1, AFP, RP11-395L14.13, TIMM8AP1,
RP11-392O18.2, PIP5K1P1, GNL3LP1, TMED11P, KCNK12, C1orf141, RAB5CP2, ZNF33CP, RP11-529A4.4, RP11-381E24.4, RASL11B, HGFAC, MTND4P11, AC110615.1, FOXD4L1, RP11-119J18.1, AC092651.1, CFAP90, RP5-874C20.7, AC138517.6, RP11-384L8.2, RPSAP26, RP11-537I16.2, KRT18P34, ZFP2
